APOBEC3H (Homo sapiens): relations recorded in curated interaction databases

APOBEC3H interacts with APP (BioGRID) [PMID 21244100]; BCAR1 (BioGRID) [PMID 33001583]; VHL (BioGRID) [PMID 34004371].